Relations of Homo sapiens PAIP1 in curated interaction databases, through Pathway Commons

PAIP1 interacts with ADSL (BioGRID) [PMID 22863883]; APOBEC3F (BioGRID) [PMID 33961781]; ASCC1 (BioGRID) [PMID 29395067]; ASCC2 (BioGRID) [PMID 29395067]; ASCC3 (BioGRID) [PMID 29395067]; BECN1 (IntAct) [PMID 22028648]; BICD2 (BioGRID) [PMID 28718761]; BMI1 (BioGRID) [PMID 24457600]; CAND1 (IntAct/BioGRID) [PMID 21145461]; CASC3 (BioGRID) [PMID 33961781]; CBX6 (BioGRID) [PMID 21282530]; CCDC9 (BioGRID) [PMID 33961781]; CCNF (BioGRID) [PMID 36114006]; CDKN2AIP (BioGRID) [PMID 33961781]; CELF5 (IntAct/BioGRID) [PMID 28514442, 33961781]; CEP135 (IntAct) [PMID 35709258]; CFTR (IntAct) [PMID 36012204]; CLK3 (BioGRID) [PMID 33961781]; CNOT1 (BioGRID) [PMID 29395067]; CNOT10 (BioGRID) [PMID 29395067]; CNOT3 (BioGRID) [PMID 29395067]; CNOT9 (BioGRID) [PMID 29395067]; CSDE1 (IntAct/BioGRID) [PMID 11051545, 35831314]; CTIF (BioGRID) [PMID 29395067]; CUL3 (IntAct/BioGRID) [PMID 21145461].
PAIP1 interacts with DAZL (BioGRID) [PMID 33961781]; DDRGK1 (BioGRID) [PMID 32807901]; DDX19B (BioGRID) [PMID 29395067]; DHX36 (BioGRID) [PMID 33961781]; DND1 (BioGRID) [PMID 26186194]; EIF3A (IntAct/BioGRID) [PMID 24396066]; EIF3B (IntAct/BioGRID) [PMID 24396066]; EIF3G (IntAct/BioGRID) [PMID 24396066]; EIF4A1 (IntAct/BioGRID/HPRD) [PMID 9548260]; ELAVL2 (IntAct/BioGRID) [PMID 28514442, 33961781]; EMC2 (BioGRID) [PMID 27342126]; FAM120A (BioGRID) [PMID 33961781]; FTH1 (BioGRID) [PMID 35831314]; FTSJ3 (BioGRID) [PMID 26186194]; FZR1 (BioGRID) [PMID 33306668]; GSPT1 (BioGRID) [PMID 35271311]; GSPT2 (IntAct/BioGRID) [PMID 28514442]; H2AX (IntAct/BioGRID) [PMID 26186194, 28514442, 33961781]; HELZ (BioGRID) [PMID 29395067]; HNRNPC (BioGRID) [PMID 33961781]; HNRNPCL1 (BioGRID) [PMID 33961781]; HNRNPD (IntAct/BioGRID/HPRD) [PMID 11051545, 35831314]; HNRNPDL (IntAct/BioGRID) [PMID 26186194, 28514442, 33961781]; HNRNPL (BioGRID) [PMID 33961781]; HSPA1A (BioGRID) [PMID 32687490].
PAIP1 interacts with HSPA1B (BioGRID) [PMID 32687490]; HSPA4L (BioGRID) [PMID 26344197]; HSPA7 (BioGRID) [PMID 32687490]; HSPA8 (BioGRID) [PMID 32687490]; IGF2BP2 (BioGRID) [PMID 33961781]; IGF2BP3 (BioGRID) [PMID 33961781]; ILF2 (BioGRID) [PMID 26186194]; IREB2 (BioGRID) [PMID 33961781]; KIF1C (BioGRID) [PMID 33961781]; LARP1 (BioGRID) [PMID 33961781, 35271311]; LARP1B (BioGRID) [PMID 33961781]; LARP4 (BioGRID) [PMID 29395067, 33961781]; LARP4B (BioGRID) [PMID 29395067, 33961781]; LMNA (BioGRID) [PMID 32344865]; LSM7 (BioGRID) [PMID 35271311]; LUC7L2 (BioGRID) [PMID 26186194]; LUC7L3 (BioGRID) [PMID 35831314]; MIF (BioGRID) [PMID 35271311]; MKRN1 (BioGRID) [PMID 33961781]; MKRN2 (IntAct/BioGRID) [PMID 26186194, 28514442, 29395067, 33961781]; MOV10 (BioGRID) [PMID 33961781]; MTERF3 (BioGRID) [PMID 33961781]; MTNR1B (IntAct) [PMID 26514267]; MYB (IntAct/BioGRID) [PMID 32296183]; MYC (BioGRID) [PMID 35013218].
PAIP1 interacts with MYCN (BioGRID) [PMID 35013218]; NBR1 (BioGRID) [PMID 33545068]; NCBP1 (BioGRID) [PMID 33961781]; NCBP3 (BioGRID) [PMID 33961781]; NCOA5 (BioGRID) [PMID 35271311]; NDN (IntAct/BioGRID) [PMID 32529326]; NSRP1 (BioGRID) [PMID 35271311]; NUBP2 (BioGRID) [PMID 22939629]; NUP35 (BioGRID) [PMID 32344865]; NUP50 (BioGRID) [PMID 26344197]; OGT (BioGRID) [PMID 32994395]; OPTN (BioGRID) [PMID 33545068]; PABPC1 (IntAct/BioGRID/HPRD) [PMID 9548260, 11051545, 11287654, 11997512, 14685257, 24396066 and 7 more]; PABPC1L (IntAct/BioGRID) [PMID 26186194, 28514442, 33961781]; PABPC4 (BioGRID) [PMID 29395067, 33961781, 35271311]; PABPC4L (BioGRID) [PMID 33961781]; PABPC5 (BioGRID) [PMID 33961781]; PAIP2 (IntAct/BioGRID) [PMID 26186194, 28514442, 29395067, 33961781, 37100772]; PAIP2B (BioGRID) [PMID 33961781]; PDCD4 (BioGRID) [PMID 22863883]; PER1 (BioGRID) [PMID 33961781]; PNN (BioGRID) [PMID 33961781]; PPM1G (BioGRID) [PMID 26344197]; PPME1 (BioGRID) [PMID 35271311]; PRKN (BioGRID) [PMID 35509820].
PAIP1 interacts with PRNP (IntAct/BioGRID) [PMID 29791485]; PTCD1 (BioGRID) [PMID 33961781]; PUM2 (BioGRID) [PMID 33961781]; RBM45 (IntAct/BioGRID) [PMID 26979993, 33961781]; RBMS2 (BioGRID) [PMID 33961781]; RBMX (BioGRID) [PMID 26186194]; RCC1L (BioGRID) [PMID 33961781]; RND1 (BioGRID) [PMID 30797814]; RNF43 (BioGRID) [PMID 35676246]; RNPS1 (BioGRID) [PMID 33961781]; RPS15 (BioGRID) [PMID 26186194]; RUVBL2 (BioGRID) [PMID 35831314]; SF3B4 (BioGRID) [PMID 26186194]; SMAD4 (BioGRID) [PMID 31932471]; SNIP1 (BioGRID) [PMID 33961781]; SNRNP70 (BioGRID) [PMID 29802200]; SQSTM1 (BioGRID) [PMID 33545068]; SREK1 (IntAct/BioGRID) [PMID 28514442]; SRRM1 (BioGRID) [PMID 33961781]; SRRM2 (BioGRID) [PMID 33961781]; SRRT (BioGRID) [PMID 33961781]; SRSF10 (BioGRID) [PMID 33961781]; STAU2 (IntAct/BioGRID) [PMID 26186194, 28514442, 33961781]; SUGP2 (BioGRID) [PMID 33961781]; SUPV3L1 (BioGRID) [PMID 33961781].
PAIP1 interacts with SYNCRIP (IntAct/BioGRID/HPRD) [PMID 11051545, 35831314]; TDRD3 (BioGRID) [PMID 29395067]; TDRD7 (BioGRID) [PMID 29395067]; TNRC6B (BioGRID) [PMID 29395067]; TOP3B (BioGRID) [PMID 29395067]; TPD52 (BioGRID) [PMID 26344197]; TRA2A (IntAct/BioGRID) [PMID 26186194, 28514442, 33961781]; TRIM67 (BioGRID) [PMID 36215168]; TRUB2 (BioGRID) [PMID 33961781]; UBR5 (BioGRID/HPRD) [PMID 11287654, 21726813]; UPF1 (BioGRID) [PMID 29395067, 33961781]; UPF2 (BioGRID) [PMID 22939629]; USP12 (IntAct/BioGRID) [PMID 19615732]; VARS1 (BioGRID) [PMID 35831314]; WDR77 (BioGRID) [PMID 28977470]; WWP2 (BioGRID) [PMID 25266661]; YBX1 (BioGRID) [PMID 33961781]; ZC3H18 (BioGRID) [PMID 33961781]; ZCCHC3 (IntAct/BioGRID) [PMID 26186194, 28514442, 33961781]; ZFR (BioGRID) [PMID 33961781]; ZNF326 (BioGRID) [PMID 33961781]; ZRANB1 (BioGRID) [PMID 35944360].
PAIP1 is in a complex with CSDE1 (IntAct/CORUM) [PMID 11051545, 14681455]; HNRNPD (IntAct/CORUM) [PMID 11051545, 14681455]; PABPC1 (IntAct/CORUM) [PMID 11051545, 14681455]; SYNCRIP (IntAct/CORUM) [PMID 11051545, 14681455].